Primary Cutaneous Follicle Center Lymphoma
Homo sapiens, Harmonizome dataset DisGeNET Gene-Disease Associations

Link: https://www.disgenet.org/browser/0/1/0/C1333171
Set type: disease
Association: gene-disease associations curated from genetic association studies
Measurement: genetic association by data aggregation from genome-wide association and other genetic association studies

Genes (17):
BCL2 BCL6 BCR CD79A EZH2 FOXP1 IL3RA IRF4 KRT20 MME MS4A1 MUM1 MYC PAX5 PDLIM7 RHOH TNFRSF14
